Compounds and their targets, DrugCentral
Organism: Nicotiana tabacum

salicylic acid: Salicylic acid-binding protein 2 (SABP2; enzyme)
